ATHB-7 (homeobox 7) (part 1 of 3)
Arabidopsis thaliana, UniBind robust binding sites

Method: ChIP-seq peaks with a well-placed motif match, within 1000 bases of a transcription start site

Genes with a site, most supported first (6608):
CIPK9, AT1G01260, AT1G01300, AT1G01305, AT1G01390, UGT72B3, AT1G01540, AT1G01630, AT1G01830, ARK2, NAC003, AT1G02270, AT1G02290, AT1G02300, AT1G02305, AT1G04097, MAN1, AT1G02320, AT1G02350, AT1G02360, AT1G02370, NIMIN1, AT1G03030, NET1D, MCCA,
FAF2, AT1G04173, AT1G03290, AT1G03520, AT1G03650, AT1G03660, AT1G03710, AT1G03740, AT1G03982, AT1G03990, AT1G04140, CRY2, AT1G04445, TPR4, AT1G04540, PKT4, AT1G04790, AT1G04830, AT1G04960, AT1G04970, AT1G04985, AT1G04327, AT1G04333, AT1G05087, AT1G05136,
UGT75B1, AT1G05870, AT1G05950, AT1G06000, AT1G06010, STO, AT1G06045, AT1G06070, SKIP16, AT1G06120, GLX2-4, AT1G06135, AT1G06475, AT1G06590, AT1G06610, AT1G06620, AT1G06840, NPC1, UGT71C5, AT1G07590, MT1A, AT1G07650, AT1G07885, APX1, GATA11,
AT1G08180, AXS2, AT1G08230, AT1G08240, TIL1, PSAO, AT1G08390, CRT3, HDA08, ACHT4, AT1G04657, AT1G08610, PKDM7D, THA1, H2AXA, AT1G08890, AT1G08910, AT1G08940, AT1G08950, PGSIP5, GolS3, PIF3, AT1G09645, XBCP3, AT1G10090,
AT1G04763, AT1G10110, AT1G10140, WLIM1, AT1G10225, AT1G10682, AT1G10717, AT1G10720, AT1G10740, AT1G04823, TIF3H1, AT1G10850, AT1G11210, MLO2, AT1G11380, AT1G11710, GLX1, APA1, AT1G11915, AT1G11960, AT1G11970, RFL1, AT1G12310, AT1G12500, PEPKR1,
RSH2, CYP71B2, CYP71B28, CYP71B29, CYP71B7, LINC2, AT1G05007, AT1G05013, AT1G13448, PGL1, AFP2, AT1G14040, AT1G14210, AT1G14240, SBH2, IQD28, PER4, AT1G05097, DECOY, PAP3, TTA1, AT1G14960, AT1G05137, AT1G15002, AT1G15010,
AT1G15060, LPP2, AT1G15090, ABCG35, AT1G15270, AT1G15280, AT1G15350, AT1G15400, BOR4, AT1G15470, ATNTT2, AT1G15530, AT1G15540, AT1G05177, MGT2, AT1G16020, TLP8, AT1G16080, AT1G16100, WAKL6, WAKL4, AT1G16170, AT1G16180, AT1G05237, AT1G16515,
AT1G05247, AT1G16635, AT1G16640, AT1G16670, UP6, AT1G16740, AT1G16850, AT1G16860, AT1G17147, UBP1B, HAB2, AT1G17630, ATB BETA, VPS46.1, AT1G05317, E12A11, ATMPK8, AT1G18160, RABA6b, HIK, AT1G18390, AT1G18460, AT1G18470, AT1G18550, AT1G18560,
MYB51, MIF3, AT1G18990, AT1G19170, AT1G05473, JAZ1, AT1G05483, AT1G05487, AT1G19230, PARVUS, AT1G19430, KCS4, AT1G19530, DHAR1, GAMMA CA1, PUP14, AT1G19960, AT1G20040, HYD1, AT1G20100, AT1G20110, AT1G20170, AT1G20180, EXPA11, AT1G20310,
AT1G20410, AT1G20420, COR47, CAT3, ASG5, MIR5999, AT1G05633, IGMT4, WAK2, GLTP2, AT1G21580, AT1G21660, AT1G21670, AT1G21680, AT1G21730, PIP5K1, DD46, SHM6, TGA3, AT1G22110, AT1G22160, AT1G22190, GRF10, MBD8, AT1G22320,
UGT85A5, AT1G22550, MYB3, RABG3B, GI, AT1G22882, AT1G22930, HIPP22, MDP40, ARF1, AT1G23985, AT1G05843, AT1G23980, AT1G24160, AT1G05937, AT1G25230, BBX15, AT1G25500, AT1G26800, AT1G06037, KDR, AtHB23, AT1G27008, AT1G27020, AT1G27030,
AT1G27120, AT1G27150, AT1G06047, AT1G27200, AT1G06053, AT1G27210, AT1G06057, AT1G27290, NTF2A, HK3, AT1G27330, AT1G27350, EX2, AT1G27520, AT1G27670, ATCSA-1, MAP65-8, DPL1, BBX13, GH3.17, AT1G06127, AT1G28280, AT1G06147, AT1G28375, AT1G28570,
AT1G28580, AT1G28590, AT1G28660, ARAB-1, NUDX15, AT1G29000, AT1G06197, AT1G06203, AT1G29025, AT1G29120, COR314-TM2, COR413IM1, ML5, AT1G29500, NUDX25, PDH-E1 BETA, AT1G30130, AT1G30190, AT1G30260, ARF6, DLAH, PSAK, AT1G30440, AT1G30690, AT1G30755,
AT1G30757, AT1G31040, AT1G31130, AT1G06413, AT1G31300, AT1G06433, AT1G31410, FEI1, AT1G31710, AT1G31760, ACBP6, PUT1, XLG3, AT1G06473, AT1G32127, AT1G32172, RCD1, FdC2, AtLEA4-1, MIR5654, MIR400, AT1G32583, MYC2, SBT3.5, NAC014,
AT1G33415, AT1G33420, ADR1, AT1G33590, AT1G06717, OHP2, AT1G35250, AT1G06867, U1.14p, U4.10, AT1G35560, AT1G35614, MIR5024, AT1G44160, PUP11, AT1G45015, RD21A, RBP47C, AT1G47845, CIPK17, AT1G48280, JAZ4, AT1G48540, AT1G07503, AT1G48953,
AT1G07527, CLE11, AT1G49010, WNK7, AT1G49200, AT1G49210, AT1G49500, AT1G49740, AT1G49850, AT1G49900, BUB3.2, AT1G50290, THFS, AT1G07653, AT1G50570, AT1G50590, AT1G50630, bHLH115, FBH3, AT1G51350, Y14, AT1G51570, AT1G51580, 4CL1, IAA18,
AT1G52000, AT1G07787, RABG3d, AT1G52330, AT1G52342, AT1G52750, AT1G52905, SPA4, AT1G53180, AT1G53210, PPC1, AT1G53380, AT1G53400, AT1G53430, AT1G53440, MUM4, GLY3, AT1G53690, GLIP5, UBP1A, AT1G54120, ATG12A, AT1G54500, AT1G07977, AT1G54670,
AT1G54680, AT1G54920, FRUCT5, AT1G55270, DEK1, AT1G55450, AT1G55460, AT1G55917, SERAT2;1, AT1G56700, AT1G57980, PUP18, CAT2, AT1G58110, BCA6, RLP9, HEMA1, ZCF37, BPEp, AT1G59865, PEN3, AT1G59910, PUB19, PANK1, CB5LP,
AT1G60670, MEE9, AT1G61050, AT1G61180, AT1G61200, DWA3, AT1G61670, AT1G61750, AT1G61795, BGLU45, WRKY6, AT1G62370, AT1G08533, NOGC1, AT1G62660, AT1G62760, AT1G08573, CuAO1, AT1G63010, UGE3, TRM12, AT1G63850, AT1G64050, DAA1, AT1G64120,
AT1G64130, VHA-E3, AT1G64210, TOM7-2, UBC28, AT1G64460, ENODL8, MGL, AT1G64710, AT1G64850, SIGA, AT1G65010, AT1G08753, NPQ7, AT1G65830, AT1G65845, AT1G65850, AAE12, CMPG1, AT1G66180, ATX1, MIR163, ZFP6, AT1G67060, AT1G67310,
AT1G67480, AT1G67510, AT1G67785, AT1G67792, AT1G67900, AT1G68410, AT1G68420, AT1G68440, BBX14, AT1G68620, NUDX1, AT1G68770, CLE12, AT1G68820, AT1G69130, AT1G69160, AFP1, AT1G69290, AT1G69300, AGO7, AT1G09057, AT1G69450, AT1G69570, SBH1, HVA22C,
WRKY36, AT1G69900, AT1G70100, AT1G70160, AT1G70200, AT1G09163, SPDS2, TIFY7, AT1G70900, AT1G70990, HIPP20, AT1G71080, AT1G71090, U5.12, AT1G71360, PAB5, AT1G71910, AT1G72010, AT1G09297, AT1G72060, AT1G72130, AT1G72175, AT1G72200, AT1G72250, AT1G72420,
AT1G72480, AT1G72510, GER1, AT1G72620, AT1G09337, AT1G72760, HAB1, AT1G72790, AT1G72810, NF-YA3, AT1G09353, AT1G72940, AT1G09363, AT1G73020, VPS46.2, PEPR1, AT1G73210, scpl2, AT1G73655, AT1G73660, ALPHA DOX2, CDKD1;1, AT1G09417, SS2, NRP1,
AT1G74570, AT1G74580, AT1G09493, GASA6, AT1G74800, AT1G74830, AT1G74940, AT1G75070, BZR1, AT1G09533, AT1G75163, AT1G75166, AT1G75460, AT1G75590, AVA-P4, ERD14, AT1G76350, AT1G76360, AT1G76380, PUB43, AT1G76480, CP12-3, AT1G76570, AT1G76728, IGMT5,
AT1G76810, AT1G76820, AT1G76878, GT2, AT1G77290, EFS, BGAL16, AT1G77420, AT1G77500, AT1G77640, AT1G77660, LAX3, AT1G77750, AT1G77780, AT1G77790, AT1G77800, AT1G09767, TGA7, SULTR1;2, AT1G78030, AT1G09773, AT1G78040, AT1G09787, MIR775, AT1G09793,
AT1G78230, GSTU19, RIP4, AT1G78480, CYP708A3, AT1G78560, RHM1, GGH3, GGH2, BEH4, AT1G78790, AT1G78880, AT1G78890, LUP1, AT1G79130, AT1G79150, ECT8, NUA, AT1G79290, AT1G79300, MC7, MC4, RGLG4, OCT5, AT1G79570,
AT1G09903, RFO1, AT1G09923, SGB1, GL2, ROPGEF12, AT1G79870, BAC2, AT1G79910, AT1G09937, AT1G79970, AT1G80180, BRCC36A, MOT2, AT1G80315, GA3OX2, AT1G80400, AT1G09977, AT1G80520, AT1G80555, IMD2, AT1G80850, MGT1, AT1G80910, J8,
AT1G09997, AT1G80970, RHA2B, PAP1, AT2G01260, AT2G01300, MPK17, AT2G01480, AT2G01540, PUX2, PDLP6, AT2G01667, AT2G01680, AT2G01820, AT2G01900, GAD4, LCR69, TOM3, APK2B, AT2G02960, RNS1, AT2G03550, SPR1, AT2G04545, PI4K GAMMA 7,
AT2G04690, AT2G05160, GRP-3, ACO3, AGT, AT2G13665, AT2G14080, OTP51, MEE14, AT2G15950, AT2G15960, AT2G06635, ROC3, AT2G16790, AT2G16800, AT2G16900, AT2G17150, AT2G06835, AT2G06855, AT2G06865, AT2G17295, AT2G17340, NTRA, PIRL5, AT2G06945,
AT2G06955, AT2G07005, ERD7, AT2G18210, AT2G18310, AT2G18320, HB24, AT2G18630, TPS11, DGK3, AT2G18735, AT2G18740, AT2G18750, PHYB, AT2G19130, AT2G19582, KEA4, PRF1, SNF7.2, AT2G20050, AT2G20080, AT2G20100, CLASP, LCR60, AT2G20210,
AT2G20230, RPN1A, AT2G20670, MAN2, EPF1, AT2G20940, AT2G20950, pEARLI4, MCM10, SYTA, XCT, AT2G21230, FBA1, AT2G21340, VHA-A2, AT2G07425, RAB7A, SKIP6, AT2G21960, PLAT2, AT2G22180, AT2G22280, RABH1d, AGP2, SVP,
AT2G22650, AT2G22660, GRF1, AT2G22890, SCPL11, SCPL9, AT2G23755, BLH4, LYK4, AT2G23780, TET8, CNGC6, AT2G23985, AT2G07995, AT2G24240, AT2G24280, AT2G24285, AT2G24290, AT2G08025, AT2G24360, AT2G24560, AT2G24860, AT2G25482, DBP1, AT2G25625,
CYP711A1, AT2G26230, ER, AT2G26340, PDE135, AR781, RPN13, AT2G26600, KCS11, KT1, AT2G26690, AT2G26692, BAS1, AT2G08175, AT2G08180, AT2G26780, AT2G26800, EIL1, AT2G27080, AT2G27090, SE, AT2G27420, AT2G27500, AT2G28060, AT2G08255,
NCRK, AT2G28310, AT2G28320, TUB7, ENOC, AT2G29620, AT2G29628, THIC, AT2G29654, UGT71C1, OTP81, AT2G29970, TBL45, AT2G30020, WRKY25, TPP, NET4B, AT2G30560, AT2G30700, AT2G30840, AT2G30850, AT2G30925, AT2G30930, AT2G30990, AT2G31018,
ORP1A, AT2G31130, AT2G31560, RABA5d, AT2G31730, AT2G31740, AT2G31800, AT2G31810, TEJ, SOBIR1, AT2G32415, CSLB04, AP4.3A, AT2G32970, RALFL18, AT2G33140, PKT3, AT2G33170, AT2G33320, AT2G33360, NAC041, AT2G33830, AT2G08645, AT2G34010, AT2G34110,
AT2G34123, AT2G34160, AT2G34610, AIR9, ACD11, ATL9, TO1, AT2G35140, AT2G08735, AT2G35640, CSLA07, AT2G35810, AT2G35859, AT2G08775, AT2G35880, AT2G35910, AT2G35920, NHL12, AT2G35970, EMB3114, ABI5, AT2G36280, AT2G36320, SBE2.1, AT2G36410,
AT2G36440, HRD, AT2G36780, AT2G36792, GAMMA-TIP, XTH32, TRFL8, AT2G08850, AT2G37140, AT2G08870, AT2G37470, AT2G37480, AT2G37520, AT2G37530, FHY1, AT2G37750, AT2G38000, AT2G38090, AUX1, AT2G08965, WRKY33, LTP2, AT2G38610, AT2G38840, CCR2,
AT2G09015, AT2G09025, AT2G39260, AT2G39270, AT2G39360, TRM18, AT2G09050, ABCB6, AT2G39630, AT2G39650, P5CS1, WLIM2a, AT2G39920, ISA1, AT2G40110, AT2G09140, AT2G40270, AT2G40400, AT2G40430, AT2G40800, GLU2, AT2G41250, AT2G09250, AT2G41312, AT2G41475,
SFGH, GPDHC1, AT2G41550, ACA4, AT2G41600, AT2G41610, AT2G09295, AT2G41760, AT2G41890, AT2G41980, AT2G41990, AT2G42060, AT2G09355, AT2G09360, AT2G42290, AT2G42300, AT2G42365, AT2G42425, LBD16, AT2G42480, AT2G42485, AT2G09395, AT2G42690, AT2G42700, AT2G42955,
PIF4, NPG1, AT2G43150, AT2G43320, INT1, AT2G43340, AT2G09460, AT2G09465, AT2G43375, AT2G43386, AT2G43620, AT2G43630, UGT74F2, HOL1, AT2G44220, AT2G44300, AT2G44310, AT2G44380, AT2G44430, PEN2, AT2G44600, AT2G44670, AT2G44770, AT2G09585, AT2G09590,
AT2G44920, AT2G45040, ATG8E, RAD51C, GAE4, BEN1, LBD18, DHDPS2, AT2G45590, AT2G45720, AT2G45730, PEX11D, CPFTSY, PLIM2a, AT2G45810, SK20, AT2G09675, ATI1, AT2G45990, AT2G46100, AT2G46150, ABIL1, AGP16, SPA1, AT2G46360,
WRKY46, CNGC3, AT2G46490, AT2G46550, AT2G46735, ZAT, PSI-P, AT2G46890, POL, AT2G09765, AT2G46940, AT2G46995, WRKY23, AT2G47360, CAO, MHX, GSTF8, ABCC4, AT2G47830, Tic20-II, AT2G47844, DEG2, AT2G48000, RKF3, AT2G48060,
RPH1, AT3G01190, VMA10, AT3G01400, AT3G01035, AT3G01475, AT3G01490, RGLG1, AT3G01690, CYP94B2, AT3G01075, AT3G02120, SP1L3, ICME-LIKE2, SAMDC, STE1, GASA5, AT3G02890, AT3G02910, AT3G03000, CSLD3, AT3G03170, AT3G03210, AT3G03230, AT3G03270,
AT3G03460, SAUR27, AT3G03845, AT3G03847, AT3G03870, SIP1A, AT3G01395, GLR1.1, AT3G04130, emb2458, AT3G04350, SUVR4, THA2, AT3G04525, PPCK2, AT3G04640, AT3G04650, CYSD1, AT3G01595, AT3G05050, AT3G05270, AT3G05320, AT3G05350, RLP30, AT3G05390,
AT3G05400, RAD9, AT3G05540, AT3G05545, AT3G01665, AT3G01675, RLP33, AT3G05670, U1.7, NF-YA2, APC11, AT3G05905, AT3G05936, AT3G01815, AT3G06150, AT3G06160, PDK, SFR2, AT3G06590, AT3G01885, AT3G06770, AT3G06890, LCR43, PAP15, AT3G07310,
AT3G07320, AT3G07460, AT3G07790, AT3G07870, AT3G07940, AT3G08670, AT3G08680, TH9, AT3G09020, BSK9, AT3G09250, AT3G09280, MT2A, AT3G09470, AT3G09480, AT3G09490, AT3G09620, MCM8, AT3G09670, CCR1, AT3G10020, AT3G10180, AT3G10190, AT3G10260, PUM4,
SDP6, NAC053, APEM9, SUN2, ASD1, MIR158a, AZG1, AT3G11320, AT3G11780, AT3G11800, AT3G12345, AT3G12350, ITN1, ARP5, AT3G12385, AT3G12390, AT3G12710, AT3G12833, AT3G12835, AT3G12930, AT3G13040, AT3G02655, ECT5, AT3G13120, AT3G13130,
AT3G13175, AT3G13275, AT3G13277, AT3G13335, AT3G13340, DIN4, PRA8, MIR823, AT3G14067, AT3G14075, LSM1B, AT3G14280, PME3, NTMC2T6.2, AT3G14595, CYP72A15, AT3G14750, AT3G14760, AT3G02995, SWEET2, AT3G14830, AT3G14840, TBL41, AT3G14880, AT3G15040,
AT3G15115, AT3G15350, AT3G15359, AT3G15358, AT3G15470, AT3G15570, AT3G15578, AT3G15770, NAI2, PDX1.2, AT3G16210, DELTA-TIP, PAB6, JR1, MPPalpha, AT3G16510, AT3G03345, AT3G03375, TPR2, RR1, AT3G17350, YSL5, PAP17, JAZ3, AT3G18210,
AT3G18215, AT3G18291, AT3G18295, AT3G18300, AT3G03675, ATSYTF, AT3G18500, AT3G18640, AT3G18773, PERK6, AT3G18815, RAB7B, KRP6, ATG2, AT3G03805, AT3G19340, ATCAD4, AT3G03925, AT3G19895, EHD1, CPK9, AT3G20820, UCNL, NF-YA9, NADK1,
AT3G21140, AT3G21215, MKK5, 4CL2, GLTP3, AHP1, HYR1, IQD5, AT3G22220, AT3G23060, AT3G23090, CYN, AT3G23600, AT3G23690, AT3G23750, AT3G23880, AT3G24120, AT3G24190, AT3G24480, AT3G04685, MSH7, MBF1C, AT3G24929, LAG1, AAPT2,
AT3G25590, AT3G25600, CHUP1, AOC1, AT3G25910, CYP71B20, CYP71B26, CYP71B35, AT3G26720, AT3G26730, CCL, AT3G26880, AT3G26934, DRB3, AT3G27090, CLC-B, UKL2, AT3G27355, AT3G27390, ATN1, ATPK7, AT3G27590, UMAMIT46, UMAMIT45, UMAMIT44,
AT3G28200, AT3G28710, MYB30, AT3G28940, AT3G05655, AT3G05715, SDR4, UGD2, AT3G30165, ERD5, AT3G06295, DAYSLEEPER, AT3G43430, AT3G43520, AAO2, AT3G43670, BPM6, NEK6, CAF1a, NIT1, AT3G44326, PSK3, AT3G45210, AT3G45310, NAXT1,
ADF2, AT3G07395, AT3G46310, MBD5, TRFL1, AT3G07545, RABA2c, ftsh7, AT3G47160, ASN1, AT3G47341, AT3G07765, LHCA4, PYE, AT3G07795, AT3G47670, AT3G47675, AT3G07805, ABCA2, MAG1, AT3G47830, AT3G48760, AT3G48790, AT3G48980, AAE3,
AT3G49000, AT3G49115, AT3G49520, AT3G49790, ARLA1C, LBD38, AT3G49970, AT3G50140, KICP-02, AT3G50350, CEN2, HR1, HR3, HR4, SNRK2.2, AT3G50505, AT3G50690, BEH1, AT3G50800, COR413-PM2, AT3G50840, HB28, AT3G08185, AT3G51180, AT3G51330,
AT3G08200, AT3G51400, WNK5, AT3G51660, AT3G51720, AT3G51730, G4, SAC8, SULTR3;1, HSFA7A, AT3G51980, AT3G51990, AT3G52060, AT3G52070, AT3G52285, IQD3, AT3G52350, AT3G52360, FLA15, SYP122, AT3G52460, AT3G52480, OFP18, AT3G52740, AT3G52800,
BGAL2, MDAR1, AT3G08330, UGT73D1, PAL2, AT3G08345, AT3G53730, AT3G53830, AT3G53930, AT3G54000, AT3G54100, PUMP1, AT3G54200, AT3G54360, AT3G54363, BZIP25, AT3G54625, AT3G54680, BME3, AT3G55290, AT3G55430, RTFL7, AT3G08515, AT3G55520, P5CS2,
CCR3, SZF1, CSLA14, AT3G56050, AT3G56080, AT3G56085, AT3G56200, AT3G56250, AT3G56320, AT3G56330, AT3G56370, AT3G08715, CAM3, AT3G56930, AT3G08795, CRD1, AT3G08815, AT3G08825, ARR9, BOP1, ACA11, AT3G08915, CPK32, AT3G57630, LPAT2,
AT3G57730, AT3G57740, PRN, AT3G59340, AT3G59350, AT3G59765, AT3G09255, AT3G59910, GDI2, SHOT1, AT3G09425, AT3G09435, AT3G09445, HAM2, TTN1, AT3G60750, AT3G60800, AT3G60805, AT3G60810, MAP65-4, AT3G60850, MIR1888b, PP2-A13, GAUT1, MIR8182,
AT3G61270, AT3G61420, PIP1A, CYSC1, LHCA2, SLD1, POB1, AT3G61610, AT3G61790, AT3G61800, AT3G61829, ARF18, AT3G61962, AT3G62000, AT3G62110, DUF7, TBL6, AT3G62400, AT3G62630, AT3G62640, AT3G62650, ATL5, AT3G62695, ABCC14, AT3G62940,
CYCP1;1, RANGAP1, TKL, BIL4, AT3G63460, scpl40, TTA2, AT3G63510, AT4G00305, CRCK2, RHB1A, AT4G00500, AT4G00520, DGD2, KEA2, FRI, AT4G00700, SK32, AT4G00810, ECA2, AT4G00905, CPL3, GT72B1, AT4G01335, AT4G01400,
AT4G01410, AT4G01610, AT4G01860, AT4G01865, NFU1, AT4G02120, AT4G04115, SAG21, MIR2936, AT4G02410, AT4G02540, MLO1, AT4G02620, AT4G02630, SULTR3;2, AT4G04285, AT4G02715, AT4G02725, PSAD-1, MIR826a, AT4G03040, MIR826b, RBP-DR1, AT4G03113, SRF3,
AT4G04625, AT4G03490, AT4G03500, AT4G04750, AT4G04925, NDB2, AT4G05070, AT4G05071, AT4G05160, UBQ10, IBR1, RAP2.9, KNAT1, SAH7, AT4G08850, FBW2, AT4G09500, AT4G09649, ATPD, AT4G09965, AT4G09970, NIP5;1, AT4G10613, UGE5, AT4G10970,
TUF, AT4G11213, AT4G11216, AT4G11550, AT4G11990, AT4G12220, AT4G12230, AT4G12410, AT4G12690, scpl20, AT4G13110, AT4G13130, AT4G06010, AT4G06015, AT4G13245, LRX3, NIG, PRR2, AT4G14020, AT4G14260, AT4G14270, AT4G14380, AHL20, AT4G14490, AT4G14500,
MDA1, APS3, AT4G14720, AT4G14819, SDG2, AT4G06310, AT4G06315, AT4G06320, SNOR37-2, AT4G15260, CYP702A6, PPDK, AT4G15545, AT4G15610, AT4G06335, RALFL33, ESD4, AT4G16141, AT4G16180, AT4G16190, SPK1, ACX1, AT4G17280, NS1, AT4G17765,
MYC4, AT4G17950, AT4G17960, AT4G17975, NAC071, APRR2, AT4G18060, AT4G18070, AT4G18110, SSP4b, AT4G18150, KCO6, AT4G18380, LSH9, HSF A4A, BEH3, AT4G18975, AtS40-3, AT4G19500, NPR4, AT4G19670, AT4G19860, GSO1, TAF11, AT4G20830,
TUB9, AT4G20930, AT4G20935, AAT1, ZAC, AT4G21215, FBS2, AT4G21515, VPS28-1, BGLU47, AT4G21870, AT4G21880, AT4G21930, SRF8, ISU1, AT4G22230, IM, MRB1, AT4G22290, ORP2A, AT4G22560, CYP706A1, AT4G22790, ESP, AT4G22980,
AT4G23030, GSH1, CRK11, AT4G23205, AT4G23440, AIRP1, AT4G23530, CDPK6, CHX17, AT4G23820, AT4G23840, AT4G07190, NdhS, AT4G23895, NLP7, AT4G07215, AT4G07220, AT4G07225, AT4G24100, SLY1, VEP1, FC2, AT4G24805, TPD1, SHB1,
TBL18, SAP10, AT4G25390, CBF1, RS40, ACYB-2, AT4G25580, AT4G25620, FIB2, AT4G25770, AT4G25780, AT4G25890, AT4G25900, AT4G26060, MEK1, RPS2, AT4G26130, BGAL12, AT4G26255, AT4G26380, AT4G26480, AT4G26483, CPSUFE, UKL4, AT4G26810,
AT4G26940, AT4G27020, FADA, AT4G07815, CIP7, RMA3, AT4G27595, PEL1, AT4G07895, OPT6, TAP38, AT4G07905, BGLU9, AT4G27840, AT4G27845, AT4G27870, AT4G27875, AT4G27880, AT4G28030, UMAMIT33, AT4G28230, AT4G28290, YUC8, NINJA, AT4G28915,
AT4G29103, SNF7.1, AT4G29200, GGT4, PFK1, PRF4, AT4G29440, AT4G08205, AT4G29700, MTO2, AT4G30060, HMA3, AT4G30130, HA2, ATR2, AT4G30410, GGP1, AT4G30620, AT4G30630, AT4G08355, AT4G30790, scpl29, AT4G31140, AT4G31420, AT4G31430,
AT4G31650, MGD1, WRKY18, AT4G31875, AT4G08585, AT4G31960, Phox4, VAMP711, AT4G32160, AT4G08665, AT4G32272, AT4G32342, AT4G32350, CESA1, AT4G32480, KAT3, AME3, AT4G32750, AT4G32760, AT4G32930, CBL10, AT4G33150, AT4G08775, FAB1A, BCA5,
AT4G33625, EX1, AT4G33740, AT4G08835, AT4G08845, AT4G33980, AT4G33985, ABF3, PAB2, LEJ1, AT4G34150, CAD5, ALDH3I1, FUC95A, AT4G08965, AT4G34320, HDR, AT4G34360, AGB1, CIB1, AT4G34540, BLH6, GATA3, AT4G09015, ASE2,
AT4G34750, AT4G34790, AT4G34810, ROC5, XDH2, AT4G34910, AT4G34920, HIPP25, AT4G35110, BSK1, IDH1, AT4G35270, PIRL4, MRPL11, LTO1, SEN1, STY17, RTFL6, AT4G35785, PLDDELTA, ACO1, FD, FBS4, AT4G35940, CSDP1,
AT4G36032, J11, GATA7, AT4G36500, AT4G36530, BEE2, EMB2754, AT4G36635, AT4G36640, AT4G36770, AT4G36791, AT4G36795, AT4G36945, ACD2, AT4G37100, AT4G37110, SMP2, AT4G37190, MYB73, AT4G37445, SRFR1, AT4G09515, ACA2, AT4G09535, AT4G37660,
AT4G09555, NAGS2, AT4G38060, FRS9, sks9, VAB2, AT4G38545, AT4G38550, PIS2, FP6, AT4G38670, AT4G38690, AT4G38730, AT4G09755, AT4G38810, AT4G38840, SAUR15, AT4G38905, EDS5, VHA-A3, SHL1, AT4G39195, EC1.4, AT4G39345, AT4G39360,
AT4G09855, AT4G39420, CYP96A12, AT4G39600, AT4G39795, AT4G09935, AT4G39838, ABCD1, AT4G40030, LAC8, AT5G01070, AT5G01075, AT5G01215, AT5G01250, AT5G00750, AT5G00755, AIRP2, LECRKA4.2, AT5G01670, AT5G00785, AT5G01710, AT5G01740, AT5G01790, AT5G01800, CIPK15,
PCS1, AT5G02230, AT5G02350, AT5G02420, AT5G00850, AT5G02460, AT5G00855, AT5G02580, AT5G02615, ANK1, CDL1, AT5G03130, AT5G00905, CPUORF47, UBQ3, EIN2, AT5G03330, AT5G03350, AT5G03460, AT5G03660, AT5G03668, TRM28, CYP84A4, VTE5, PDK1,
DME, SIR, ACR12, AT5G04750, AT5G04830, AT5G04840, AT5G04860, TOC34, AT5G05010, UBC22, AT5G05085, RBE, AT5G06280, 2-Cys Prx B, NF-YA10, ABCG22, AT5G06800, AT5G07020, ERL2, BON2, PMSR2, AT5G07770, AT5G07940, AT5G08060, MIR834,
AT5G08350, AT5G08520, AT5G08580, SNRK2.1, AT5G08670, AT5G08680, AT5G01565, AT5G01575, MIR166d, AT5G01605, AT5G09620, AT5G09850, THO1, CESA5, AT5G09975, AT5G09976, TGA4, AT5G10070, AT5G10080, ASN3, AT5G10400, AT5G10410, AT5G10750, AT5G10770, CBSX3,
CIPK5, MIR156d, AT5G10946, AT5G10960, AT5G10965, AT5G11000, AT5G11420, AT5G11550, NADP-ME2, AT5G01885, AT5G01925, AT5G12043, AT5G12050, PYD2, 5-FCL, WRKY75, AT5G01985, GILP, AT5G13200, ZIFL1, AT5G13770, PPH, AT5G13810, EXO70C2, NAC084,
AT5G14035, AT5G14110, AT5G14120, MPL1, IMD1, AT5G14290, CXE16, AT5G14410, RGLG2, AT5G14680, AT5G14690, AT5G14710, AT5G14770, FDH, AT5G14790, SAG101, VDAC3, AT5G02335, AT5G15260, AT5G15320, DND1, GAUT14, AT5G15500, AT5G15510, PCME,
AT5G02495, AT5G16140, PGLCT, AT5G16200, AT5G16230, PFA-DSP5, AT5G16550, AT5G16730, AT5G16800, AT5G17350, AT5G17460, AT5G17820, PSRP6, SAUR24, AT5G18085, AT5G18150, AT5G18310, AT5G18650, BMY3, AT5G18760, AT5G18770, AT5G19090, AT5G02945, AT5G02955, AILP1,
AT5G03045, ECR1, TSC10B, AT5G19300, AT5G03075, AT5G19340, CLT1, AT5G19390, CDPK19, NUDT20, AT5G19740, AT5G19860, AT5G19930, AT5G19940, GONST4, RPT6A, HBP5, SPX1, AT5G20190, AT5G03155, AT5G03165, XIK, AT5G20500, AT5G20580, TBL5,
AGG3, AT5G03185, COPT5, AT5G20660, AT5G20740, AT5G20885, MIR1888a, AT5G21100, CIPK26, AT5G21900, AT5G03325, AT5G03335, AT5G22070, AT5G22315, AT5G22505, AT5G22920, VPS24.1, MIR162b, TK1b, AT5G03575, SCPL34, PFD5, AT5G23520, CDPK9, AT5G23760,
AT5G24000, AT5G24010, AT5G24230, MEB2, SS1, CYP714A1, AT5G25030, AT5G25040, AT5G03915, CYP71B11, AT5G03955, AT5G25360, AT5G03985, DGR2, CID6, EIF3B-2, AT5G04115, AT5G26160, AT5G26270, AT5G26740, SK 11, AT5G26790, GID1C, AT5G27430, AT5G27850,
AT5G27930, AT5G04595, AT5G04605, AT5G33300, AT5G35180, AT5G35370, AT5G35375, AT5G35460, AT5G35560, AT5G35732, AT5G35995, AT5G36925, ARF8, AT5G37610, AT5G37740, AT5G37750, AT5G37790, AT5G38010, AT5G38210, AT5G38510, AT5G38520, AT5G38540, AT5G38550, AT5G39090, EDL2,
AT5G39560, AT5G39570, AT5G39970, AATP1, UMAMIT40, AT5G40250, AT5G40690, AT5G40960, AT5G41071, AT5G41110, XPB1, BTI3, RGTA2, ABIL4, RPN12b, AT5G42050, AT5G42092, BKI1, AT5G42785, AT5G06405, AT5G06415, AT5G42880, SCP2, AT5G42895, AT5G42950,
ZF3, SPL2, AT5G43310, AT5G43420, AT5G06505, AT5G06515, AT5G43440, AT5G43450, AT5G43455, AT5G43460, HOT5, AT5G43960, TOM22-V, AT5G44060, AT5G44063, CAD1, TUB4, AT5G44345, AT5G44574, RHA1, AT5G45275, RPA70C, maMYB, AT5G45430, AT5G45470
